microRNA set: NONMMUG033726
Species: Mus musculus
Database: miEAA, NPInter mature

microRNAs (1):
mmu-miR-487b-3p
